Disease: histiocytosis-lymphadenopathy plus syndrome
Species: Xenopus laevis
Database: Alliance of Genome Resources disease annotations
Description: A syndrome characterized by histiocytosis, hyperpigmentation, hypertrichosis, hepatosplenomegaly, heart anomalies, hearing loss, hypogonadism, and reduced height that has material basis in homozygous or compound heterozygous mutation in SLC29A3 on 10q22.1. This syndrome comprises features from 4 histiocytic disorders that were previously considered distinct: Faisalabad histiocytosis, sinus histiocytosis with massive lymphadenopathy, H syndrome, and pigmented hypertrichosis with insulin-dependent diabetes mellitus syndrome.
Identifier: DOID:0111278
Synonyms: Asrar Facharzt Haque Syndrome; Faisalabad histiocytosis; familial Rosai-Dorfman disease; histiocytosis and lymphadenopathy with or without cutaneous, cardiac, and/or endocrine features, joint contractures, and/or deafness; Histiocytosis with Joint Contractures and Sensorineural Deafness; HJCD
Parent terms: is a autosomal recessive disease; is a sensorineural hearing loss; is a syndrome; is a Sinus Histiocytosis; is a Contracture; is a Hoarseness
Evidence codes: IEA electronic annotation

Associated genes (2):
- slc29a3.L (solute carrier family 29 (equilibrative nucleoside transporter), member 3 L homeolog): implicated via orthology, IEA based on SLC29A3 (Hsa)
- slc29a3.S (solute carrier family 29 (equilibrative nucleoside transporter), member 3 S homeolog): implicated via orthology, IEA based on SLC29A3 (Hsa)
